cellular response to hydrogen sulfide (GO:1904881)
Homo sapiens, miEAA, GO Annotations indirect mature

microRNAs (18):
- hsa-miR-195-5p
- hsa-miR-17-3p
- hsa-miR-200c-3p
- hsa-miR-335-5p
- hsa-miR-200b-3p
- hsa-miR-199a-3p
- hsa-miR-548aa
- hsa-miR-19b-1-5p
- hsa-miR-548t-3p
- hsa-miR-4799-5p
- hsa-miR-548as-3p
- hsa-miR-548at-3p
- hsa-miR-548ap-3p
- hsa-miR-16-5p
- hsa-miR-1236-3p
- hsa-miR-15b-5p
- hsa-miR-548ay-3p
- hsa-miR-296-5p
